# Single cell expression cluster 86: Retinal bipolar cells - Synaptic signal transduction

Organism: Homo sapiens
Source: Human Protein Atlas

Genes (272):
AANAT, ABCA7, ABCD2, ADAMTS20, ADGRL2, AGAP1, AMIGO1, ANK3, ANKRD34A, ANKS6, ARHGEF11, ARHGEF9, ARL5C, ARPIN-AP3S2, ASAH2B, ASB13, ASIC2, ASIC4, ATP1B2, B3GALT2, B4GALT6, BAHCC1, BEND6, BHLHE22, BLACAT1,
BTBD8, C3orf70, CA10, CABP2, CABP5, CACNA1F, CACNA1G, CADM3, CADPS, CAMK2B, CAMKK1, CARM1, CCDC136, CCDC177, CCDC92B, CDH12, CDH20, CEACAM16, CELF3, CFC1B, CHTF18, CIART, CLCN4, CLMB, CLSTN1,
CNTNAP1, CORO2B, CPT1C, CRMP1, CRY2, CRYBG3, CYB561D1, DBP, DGKE, DIRAS2, DLG2, DMBX1, DNAH17, DOK6, DPYSL4, EDIL3, EFR3A, EIF4E1B, ENSG00000255835, ENSG00000258311, ENSG00000285382, EPB41, EPHA3, FAM135B, FAM171B,
FAM234B, FAM78A, FEZF2, FLYWCH1, FOXD4L1, FRMD3, FUT5, GABBR2, GABRA5, GABRB3, GABRG2, GABRR1, GABRR2, GABRR3, GLRA1, GNAO1, GNB3, GNB5, GNG13, GPHN, GPR137C, GPR61, GPRIN1, GRIK1, GRK4,
GRM6, GSG1L2, HCN2, HHATL, HHIPL1, HPCA, HR, IFNL3, IGSF21, IGSF9B, IMPDH1, INSRR, IQCJ-SCHIP1, IRX6, ISL1, KCNA5, KCNG4, KCNH2, KCNH5, KCNH6, KDM5D, KIAA1614, KIF1A, KIF21A, KIRREL2,
KIRREL3, KLF16, KLHL35, KRT222, LACTBL1, LHFPL4, LHX3, LHX4, LINGO2, LRFN1, LRIT1, LRP3, LRRC24, LRRC49, LRRTM4, LRTM1, LSM11, MAP6, MAP7, MCC, MCF2L2, MDGA2, MPP2, MTERF2, NAPB,
NETO1, NEUROD4, NEUROG1, NIF3L1, NIM1K, NME1-NME2, NPRL3, NRN1L, NRXN3, NSG1, NTRK1, NUP93, NYAP2, NYX, OR13D1, OR2M5, OR2T12, OR2T33, OR52E1, OR52E2, OR7A17, OTX2, PCBP4, PCDHB10, PCDHB9,
PCP4L1, PDCD7, PER3, PEX6, PLCD4, PLXDC1, PPARGC1B, PPP1R3E, PRDM8, PRELID3A, PRKCA, PTPRR, PWWP2A, RCOR2, RD3, RD3L, RGPD4, RGS8, RIMKLA, RIOX2, RNF157, RORA, RPEL1, RPP25, RPS6KL1,
RPUSD1, SAMD14, SAMD5, SAMTOR, SEC31B, SEMA3E, SERPINI1, SERTM1, SEZ6, SKIDA1, SKOR2, SLC12A5, SLC17A7, SLC1A7, SLC23A2, SLC24A4, SLC25A22, SLC38A3, SLC6A18, SLITRK3, SMIM36, SMIM45, SNAP25, SNCB, SORCS2,
SOX12, SPHK2, SRRM4, SYNGR1, SYP, TAB1, TACR3, TAF1L, TAFA3, TAFA4, TEF, TFAP2E, THAP10, TIMELESS, TMEM169, TMEM196, TMEM200A, TMEM201, TMEM215, TMEM276-ZFTRAF1, TMEM94, TNRC6C, TPBGL, TPRX2, TRNP1,
TRPC7, TRPM1, TTC32, UBE2E3, USP11, VSX1, VSX2, VWC2, WSCD1, ZDHHC2, ZDHHC22, ZFHX2, ZFP37, ZNF142, ZNF157, ZNF324, ZNF385B, ZNF454, ZNF512B, ZNF804B, ZNF835, ZPBP
